SMARCE1 (Homo sapiens): relations recorded in MSigDB transcription factor motif sets

SMARCE1 has its expression controlled by CEBPG; E4F1; EBF2; GATA4; LEF1; PAX3; SP1.